GO term: mitochondrial translation
Species: Rattus norvegicus
Database: Gene Ontology annotations
Description: The chemical reactions and pathways resulting in the formation of a protein in a mitochondrion. This is a ribosome-mediated process in which the information in messenger RNA (mRNA) is used to specify the sequence of amino acids in the protein; the mitochondrion has its own ribosomes and transfer RNAs, and uses a genetic code that differs from the nuclear code.
Identifier: GO:0032543
Synonyms: mitochondrial protein anabolism; mitochondrial protein biosynthesis; mitochondrial protein formation; mitochondrial protein synthesis; mitochondrial protein translation
Parent terms: is a translation; part of mitochondrial gene expression
Child terms with annotated genes: mitochondrial translational initiation (1); mitochondrial translational elongation (7); mitochondrial translational termination (4); tRNA aminoacylation for mitochondrial protein translation (5)
Aspect: biological process
Evidence codes: IBA biological aspect of ancestor; IEA electronic annotation; ISO sequence orthology; ISS sequence or structural similarity

Genes annotated directly (10):
- Qrsl1 (glutaminyl-tRNA amidotransferase subunit QRSL1): acts upstream of or within, ISO | involved in, IBA; IEA; ISO
- Mrps34 (mitochondrial ribosomal protein S34): involved in, IBA; ISO
- Mrpl43 (mitochondrial ribosomal protein L43): involved in, IEA; IBA
- Tufm (Tu translation elongation factor, mitochondrial): involved in, ISS
- Fastkd2 (FAST kinase domains 2): involved in, ISS; ISO
- Gatc (glutamyl-tRNA amidotransferase subunit C): involved in, IBA; IEA; ISO
- Tsfm (Ts translation elongation factor, mitochondrial): involved in, ISS; IEA
- Mrps7 (mitochondrial ribosomal protein S7): involved in, ISS
- Gfm2 (GTP dependent ribosome recycling factor mitochondrial 2): involved in, ISS; IBA; IEA; ISO
- Gatb (glutamyl-tRNA amidotransferase subunit B): involved in, IBA; IEA; ISO

Genes annotated directly: involved in, IEA (4):
- Chchd1 (coiled-coil-helix-coiled-coil-helix domain containing 1)
- Mrpl52 (mitochondrial ribosomal protein L52)
- Mrps18b (mitochondrial ribosomal protein S18B)
- Mrps35 (mitochondrial ribosomal protein S35)

Genes annotated directly: involved in, ISO (5):
- Mrpl45 (mitochondrial ribosomal protein L45)
- Mrpl48 (mitochondrial ribosomal protein L48)
- Mrps14 (mitochondrial ribosomal protein S14)
- Mrps28 (mitochondrial ribosomal protein S28)
- Mtg2 (mitochondrial ribosome-associated GTPase 2)

Genes annotated directly: involved in, IEA; ISO (4):
Dap3, Gadd45gip1, Mrps27, Ptcd3

Genes annotated directly: involved in, IBA (11):
- Hars2 (histidyl-tRNA synthetase 2, mitochondrial)
- Iars2 (isoleucyl-tRNA synthetase 2, mitochondrial)
- Lars2 (leucyl-tRNA synthetase 2, mitochondrial)
- Mrpl16 (mitochondrial ribosomal protein L16)
- Mrpl17 (mitochondrial ribosomal protein L17)
- Mrpl2 (mitochondrial ribosomal protein L2)
- Mrpl23 (mitochondrial ribosomal protein L23)
- Mrpl32 (mitochondrial ribosomal protein L32)
- Mrpl9 (mitochondrial ribosomal protein L9)
- Mrps25 (mitochondrial ribosomal protein S25)
- Rars2 (arginyl-tRNA synthetase 2, mitochondrial)

Further genes annotated to more specific terms (14):
- Aars2 (alanyl-tRNA synthetase 2, mitochondrial)
- Dars2 (aspartyl-tRNA synthetase 2 (mitochondrial))
- Gars1 (glycyl-tRNA synthetase 1)
- Gfm1 (G elongation factor, mitochondrial 1)
- Mrpl44 (mitochondrial ribosomal protein L44)
- Mrpl58 (mitochondrial ribosomal protein L58)
- Mrrf (mitochondrial ribosome recycling factor)
- Mtif3 (mitochondrial translational initiation factor 3)
- Mtres1 (mitochondrial transcription rescue factor 1)
- Mtrf1 (mitochondrial translation release factor 1)
- Mtrf1l (mitochondrial translation release factor 1 like)
- Mtrfr (mitochondrial translation release factor in rescue)
- Sars2 (seryl-tRNA synthetase 2, mitochondrial)
- Yars2 (tyrosyl-tRNA synthetase 2)
